Organism: Homo sapiens
Source: Enrichr library Orphanet Augmented 2021
Set type: genes associated with a disease
Resource: http://www.orphadata.org/

Genes (101):
- CENPC (centromere protein C)
- PPWD1 (peptidylprolyl isomerase domain and WD repeat containing 1)
- N4BP2L2 (NEDD4 binding protein 2 like 2)
- PYROXD1 (pyridine nucleotide-disulphide oxidoreductase domain 1)
- RASA2 (RAS p21 protein activator 2)
- TRAPPC8 (trafficking protein particle complex subunit 8)
- TRAPPC6B (trafficking protein particle complex subunit 6B)
- MON2 (MON2 regulator of endosome-to-Golgi trafficking)
- PPP4R3B (protein phosphatase 4 regulatory subunit 3B)
- VPS36 (vacuolar protein sorting 36 homolog)
- ORMDL1 (ORMDL sphingolipid biosynthesis regulator 1)
- CCDC66 (coiled-coil domain containing 66)
- TBC1D23 (TBC1 domain family member 23)
- TMEM161B (transmembrane protein 161B)
- FAM76B (family with sequence similarity 76 member B)
- AP5M1 (adaptor related protein complex 5 subunit mu 1)
- CNEP1R1 (CTD nuclear envelope phosphatase 1 regulatory subunit 1)
- UFL1 (UFM1 specific ligase 1)
- ZDHHC17 (zDHHC palmitoyltransferase 17)
- PUS10 (pseudouridine synthase 10)
- ALG6 (ALG6 alpha-1,3-glucosyltransferase)
- LYSMD3 (LysM domain containing 3)
- FBXL3 (F-box and leucine rich repeat protein 3)
- LMBRD1 (LMBR1 domain containing 1)
- DNAJB14 (DnaJ heat shock protein family (Hsp40) member B14)
- CEPT1 (choline/ethanolamine phosphotransferase 1)
- SENP7 (SUMO specific peptidase 7)
- SCFD1 (sec1 family domain containing 1)
- CCNT2 (cyclin T2)
- FBXO3 (F-box protein 3)
- ZMYM5 (zinc finger MYM-type containing 5)
- ETNK1 (ethanolamine kinase 1)
- PGGT1B (protein geranylgeranyltransferase type I subunit beta)
- GIN1 (gypsy retrotransposon integrase 1)
- CMTR2 (cap methyltransferase 2)
- FGFR1OP2 (FGFR1 oncogene partner 2)
- WASHC4 (WASH complex subunit 4)
- MTRF1 (mitochondrial translation release factor 1)
- COG3 (component of oligomeric golgi complex 3)
- CARF (calcium responsive transcription factor)
- STXBP3 (syntaxin binding protein 3)
- ZNF33A (zinc finger protein 33A)
- ABHD18 (abhydrolase domain containing 18)
- MORC3 (MORC family CW-type zinc finger 3)
- TMEM260 (transmembrane protein 260)
- SEPSECS (Sep (O-phosphoserine) tRNA:Sec (selenocysteine) tRNA synthase)
- ANKRD49 (ankyrin repeat domain 49)
- THAP6 (THAP domain containing 6)
- TTC14 (tetratricopeptide repeat domain 14)
- SWT1 (SWT1 RNA endoribonuclease homolog)
- ARMC8 (armadillo repeat containing 8)
- AASDH (aminoadipate-semialdehyde dehydrogenase)
- CD46 (CD46 molecule)
- TANK (TRAF family member associated NFKB activator)
- PRPF39 (pre-mRNA processing factor 39)
- CDC40 (cell division cycle 40)
- ANKRA2 (ankyrin repeat family A member 2)
- ZNF224 (zinc finger protein 224)
- TRMT13 (tRNA methyltransferase 13)
- ZNF564 (zinc finger protein 564)
- ZMYM6 (zinc finger MYM-type containing 6)
- VPS50 (VPS50 subunit of EARP/GARPII complex)
- CRBN (cereblon)
- NPAT (nuclear protein, coactivator of histone transcription)
- ARL14EP (ARF like GTPase 14 effector protein)
- RNPC3 (RNA binding region (RNP1, RRM) containing 3)
- CLK4 (CDC like kinase 4)
- MYNN (myoneurin)
- PAPOLG (poly(A) polymerase gamma)
- TRAPPC13 (trafficking protein particle complex subunit 13)
- GPBP1 (GC-rich promoter binding protein 1)
- SNX14 (sorting nexin 14)
- ACAP2 (ArfGAP with coiled-coil, ankyrin repeat and PH domains 2)
- HELQ (helicase, POLQ like)
- ZNF654 (zinc finger protein 654)
- TIA1 (TIA1 cytotoxic granule associated RNA binding protein)
- ABHD13 (abhydrolase domain containing 13)
- TMF1 (TATA element modulatory factor 1)
- RAB33B (RAB33B, member RAS oncogene family)
- RNFT1 (ring finger protein, transmembrane 1)
- SLC30A7 (solute carrier family 30 member 7)
- TENT2 (terminal nucleotidyltransferase 2)
- UBR2 (ubiquitin protein ligase E3 component n-recognin 2)
- RICTOR (RPTOR independent companion of MTOR complex 2)
- ANAPC4 (anaphase promoting complex subunit 4)
- CLK1 (CDC like kinase 1)
- USP15 (ubiquitin specific peptidase 15)
- METTL14 (methyltransferase 14, N6-adenosine-methyltransferase non-catalytic subunit)
- USPL1 (ubiquitin specific peptidase like 1)
- CCDC126 (coiled-coil domain containing 126)
- RBM39 (RNA binding motif protein 39)
- SLC35A1 (solute carrier family 35 member A1)
- MARCHF7 (membrane associated ring-CH-type finger 7)
- XRN1 (5'-3' exoribonuclease 1)
- HYCC2 (hyccin PI4KA lipid kinase complex subunit 2)
- LINS1 (lines homolog 1)
- SACM1L (SAC1 like phosphatidylinositide phosphatase)
- MIER1 (MIER1 transcriptional regulator)
- MFSD8 (major facilitator superfamily domain containing 8)
- NGLY1 (N-glycanase 1)
- KLHL28 (kelch like family member 28)

Gene set: CLN7 disease ORPHA:228366
